Disease: hairy cell leukemia
Species: Mus musculus
Database: Alliance of Genome Resources disease annotations
Description: A chronic lymphocytic leukemia that is characterized by over production of B cells (lymphocytes) by the bone marrow where the B cells appear hairy under a microscope.
Identifier: DOID:285
Synonyms: hairy cell leukemias; Leukemic Reticuloendothelioses; leukemic reticuloendotheliosis
Parent terms: is a chronic lymphocytic leukemia
Evidence codes: IEA electronic annotation

Associated genes (2):
- Gpx1 (glutathione peroxidase 1): implicated via orthology, IEA based on GPX1 (Hsa)
- Il1rn (interleukin 1 receptor antagonist): marker via orthology, IEA based on IL1RN (Hsa)
